# AT5G63260 (part 2 of 4)

Organism: Arabidopsis thaliana
Source: AGRIS AtRegNet

DAP-seq targets, PMID 27203113, continued:
AT1G35840, SCL14, GASA4, AT5G38270, AT2G07420, AT5G15080, AT3G28155, AT1G44810, AT5G42420, RSH2, AT1G66210, AT2G10160, AT3G11405, ABF4, EXPA4, DGL, AT4G28100, AT1G19690, AT5G54700, BBX19, BHLH92, CLPB4, AT1G73200, AT1G17910, AT2G14950,
YSL3, PIF3, BGLU28, RBP47A, AT1G01260, GATA5, AT1G48290, AT3G29633, AtMT4b, AT1G10410, LSH2, TH8, ABCA4, MYB86, AT2G12400, AAPT1, AT3G08520, ESP, VAMP725, AT4G36520, AT2G07240, AT5G51610, AT3G61920, AT5G28090, MAKR5,
AT3G33172, AT2G35680, AT1G27570, AT1G20720, AT1G77765, AT3G13000, AT2G28870, ATR2, APL, GID1A, XTH10, AT1G35290, AHP2, HB22, CRLK1, AT1G68470, GPT1, SCPL11, RUP2, AT5G25360, DSI-1VOC, AT2G18850, AT5G53420, AT3G50780, AT1G17640,
AT1G50100, TAF6B, ARI5, CPK24, AT1G61370, AT5G48620, AT5G15940, AT1G34360, AT2G27500, AT5G06180, DWA3, AT1G48870, AT3G02500, DOF4.5, UBQ4, OCT1, KAB1, TDR1, HSFB3, AT2G14090, AT1G71691, PERK12, AT1G67792, AT5G46915, AT4G15953,
AT1G57775, GLC, TRM19, MAPKKK14, TOR1, AT5G49860, AT4G32190, PUB25, AT2G30560, AT1G76880, AT5G16286, AT3G07750, AT5G22470, BGAL1, AT4G00780, TOZ, AT1G27860, AT1G50330, AT1G77890, AT1G05370, AT3G07568, AT4G04985, AT3G54060, RPL18AA, AT5G59740,
AT2G20613, AT1G30190, AT5G05400, OPR3, ZCF61, BCA6, PUB9, AT1G62085, ATL43, AT1G61097, AT3G48480, AT5G60430, AT1G09200, AT2G03300, RTFL20, CDPK9, AT5G52050, AT5G44220, SPDS1, AT3G44093, AT5G07970, AT3G43450, ATCOAE, AT2G18490, AT1G33450,
FRA8, ACA6, ARO1, DAR6, CID9, AGP30, AT3G50680, AT5G51110, AT5G35416, AT5G57330, AT1G31910, AT4G16447, RUS6, AT1G80140, AT3G32387, SLK1, ANTR2, AT5G22530, AT5G19030, IAR3, AT5G06685, AT1G55750, AT5G03430, AT4G21902, SERAT3;2,
SCPL51, MKK4, AT3G33169, AT1G70100, AT4G12750, ERD6, AT3G48710, AT2G14520, AT5G18460, AT5G38230, AT3G18940, AT3G23530, AT5G27900, AT2G05390, AT3G18020, AT5G02440, ALC, AT3G09200, AT4G14470, AT5G40920, AT3G22845, AT4G31000, AT4G33380, RE2, GATA15,
RRP41, AT1G53633, AT4G28330, AT3G14595, AT3G01472, PC1, AT5G28145, AT1G77040, ULT2, AT4G39270, AT3G43820, FUS12, GASA3, AT3G25725, AT4G01671, AT2G19540, MORF4, AT2G20835, AT5G01010, AT2G25280, AT1G01390, AT5G15815, SCP2, AT1G71240, AT4G01460,
MES16, AVP1, AT5G54950, AT1G24650, AT1G66490, AT1G29530, AT4G07408, RVE2, PHT1;3, MIR172b, AT2G05540, MIR172c, AT2G16180, AT5G22930, AT1G35535, RSZ22, AT5G23830, GPX5, SCA3, PGP1, AT2G04795, PFK5, AT1G06730, WIP3, AT4G28775,
HMGB6, ENT4, GATA4, AT3G16800, WIP5, LNG1, AT3G50210, UMAMIT32, AT1G31440, AT3G24535, AT3G24180, AT1G52630, PSD1, AT4G21020, NTMC2T5.1, AT5G19640, AT2G20635, HIP1, AT2G30700, AT1G03910, AT2G23500, AT3G03580, AT5G66607, KAK, AT1G56140,
AT1G15560, AT2G44860, AT3G54290, AT5G49170, CAF1, AT4G35987, AT2G07150, SD1-29, UGT73C6, AT3G07250, ARF19, FDH, AT3G61330, GUS2, AT1G63230, NF-YA5, AT2G19630, AT3G57250, AT1G04290, AT2G41380, APT3, AT5G24430, UBP11, MAPR3, AT1G80620,
AT3G24130, AT4G21745, KIN10, AT2G24130, AT5G28463, AT5G14970, AT5G64320, AT2G14110, J20, AT2G23710, AT4G04925, AT5G18770, AT5G01350, AT1G76590, IPK2a, BGAL9, AT1G01320, SCL13, ECA3, AT1G73440, CYP735A2, AT4G39720, AT2G38995, AT1G14048, AT4G07516,
RUP1, AT3G51075, AT3G16270, AT3G01690, AT1G33030, PIP1;4, AT5G06060, AT5G57510, AT1G37080, WAK1, bZIP42, AT1G12440, AT1G56620, AT5G17847, BGLU15, AT5G01849, AT5G04267, BG_PPAP, AT5G24680, GLR2.5, ATJ1, AT5G21535, AT1G04000, EDA34, AT5G59470,
GOS11, AT4G29600, AT4G02940, EXT3, AT3G21680, EXT13, AT5G18600, COL5, DPB, FUT11, AT3G54760, AT4G08260, IDD14, AT1G35830, AT2G35070, RFO1, AT4G06688, PRMT7, AT5G49100, AT5G60190, AT2G05020, AT3G14431, BGLU42, AT1G70020, IAA18,
AT4G39810, RTFL15, AT1G61390, BAM2, PAP18, HRB1, AT2G34655, AT2G28270, AT5G58120, AT3G04470, AT5G54661, AT3G11060, ARF10, CDPK19, LP1, WRKY69, AT2G26680, ATCSA-1, NPSN13, AT1G22882, AT3G24518, AVA-P2, JMT, AT2G06235, AT1G06690,
AT5G10290, ETR2, RLK4, CALS1, SRC2, AT2G31985, AT5G41180, AT3G42717, NADK1, AT4G38860, KCR1, KLCR3, AT2G06750, ABCF1, AT3G53010, AT1G27640, RHA3B, SADHU3-1, NAC036, TT16, AT5G46530, RMA2, AT2G05060, AT4G15420, AT3G23245,
AT5G32678, AT1G29730, UBP8, AT1G14630, BON3, Cand7, AT2G38590, AT5G22090, MIR390a, AT3G60690, AT2G03970, GA3OX1, U2.4, SGB1, AT4G14820, HAC4, SPL15, AT4G34690, AT2G13115, AT2G27950, AT4G37520, AT1G44180, AT1G56210, AT3G47910, BLH5,
AT1G07710, PTAC9, RALFL12, AT5G42930, MDAR1, AT2G23672, AT1G36850, LTP, AT5G22555, UPL1, AT4G29390, ENODL9, AT1G69890, AT2G37130, AT1G70380, AT1G28070, AT1G28395, ACS9, AT5G44760, AT1G05510, AT5G01300, AT5G38005, AT3G26380, AT5G27860, RIC4,
OXS3, AT1G15670, AT4G06489, AT4G29620, AT5G55660, AT2G32310, AT1G51538, AT1G33950, AT5G29029, ATCHR12, AT5G43800, BEH3, AT4G37950, ESC, AT1G19160, AT2G04650, EXO70D1, AT2G28320, AT1G80510, AT3G60340, ROT4, AT4G04405, NAC097, MIR168b, AT5G26060,
AT5G21090, AT5G28465, AT2G30060, AT1G76878, AT2G14160, AT4G12410, CYCB2;2, AT5G66340, APS3, AT1G69030, AT2G02680, MYB6, AT5G38720, AT5G23110, EFS, UGT85A2, mMDH1, AT5G24318, AT1G74060, NPH4, AT1G45160, PHO1, ACD1, AT5G56070, FLS6,
AT5G66840, AT4G29548, AT5G28053, OXP1, AT3G54120, AT3G18640, AT3G23470, AT3G42970, ZIP7, VIIIA, AT3G61390, AT5G43405, AT4G17810, OFP9, AT5G38220, AT3G12910, FIP1, AT1G56700, AT2G27315, AT5G63040, AT1G32160, GlcNAc1pUT2, AT1G35465, ABCG41, AT4G17580,
AT4G37900, AT2G43550, AT1G50670, AT5G47050, MSH7, AT2G25690, AT5G15680, AT2G19460, ATHB-15, AT3G02160, AT5G35413, SBT4.12, AT1G13930, IRX9-L, IQD12, AT5G17233, AT5G05010, NGA4, HERK1, MYB84, BON1, AT3G31915, AT5G45950, UMAMIT41, AT5G50010,
AT4G04972, EXP3, AT3G28330, AT5G12410, AT5G57500, HDA7, AT2G40980, AT5G35200, E13L3, AT1G47655, AT1G79570, AT3G60700, AT1G67800, AT1G23880, AT4G08230, CLE6, MGH3, AT2G17920, AT3G27390, ADAP, AT2G19572, AT1G73390, AT1G70030, AT5G27700, AT5G22620,
AT4G11310, AT1G05340, AT3G04500, AT1G78110, AT5G44520, EXPB3, LCR17, AT1G51820, AT5G17080, PRXQ, RS41, AT3G55940, AT2G29810, AT5G56890, AT3G07920, RXF26, AT3G52220, CNGC18, AT4G05220, WOX10, AT3G23350, AT1G08940, AT5G57123, AAR3, AT1G21925,
AT5G49920, AT1G13240, WRKY57, AT1G36420, AT3G19800, AT2G39630, AT1G20680, AT3G42178, AT3G06270, MAG2, AT3G57950, AT1G28002, AT1G61980, TTN1, SK41, HAOX2, AT5G44578, AT2G14790, SP1L4, chx28, OSH1, AT1G60670, AT5G35380, HSP70, AT3G53490,
AT5G35945, AT1G68620, AT5G26345, AFB4, MYB21, AT3G29265, FRO6, AT5G33370, AT5G66600, AT3G01490, AT2G37195, AT4G04320, AT4G17587, AT1G77460, AT1G53035, AT5G47815, CCC1, NAC095, AT5G47440, ABCG38, AT5G35526, ATBETAFRUCT4, AT2G28510, HAT9, AT3G55960,
CHR38, AT4G28370, CYCD4;1, SHM3, RBL6, PUP2, AT1G68500, AT4G05140, KCS15, CIPK23, AT3G45230, AT5G15570, AT1G30290, AT2G39500, HCF243, AT2G34890, AT1G65032, GSH2, AT2G47960, AT1G62530, AT1G14040, AT3G15220, RUB3, LEJ2, AT2G15160,
AGO7, AT2G43500, AT4G08593, AT1G78720, MEE27, AGL56, FOLB2, ATH9, AtSec20, AT1G24485, AT2G16000, TIM23-1, AT4G11990, HINT3, AT4G11030, AT5G27930, ABCG21, RPAC43, AT4G22730, RAD51B, AT1G28306, AT1G05990, AT4G03480, AT1G07990, AT3G50730,
AT5G52890, AT3G06340, DEAR2, AT5G59770, AT3G07570, alpha-ADR, AT2G37220, AT3G58420, AT5G55770, AT5G40348, AT3G02490, AT1G19715, AT5G36937, UMAMIT14, AT5G61090, NRT1.7, RCE1, DEAR3, SCE1, AT3G53580, ATMAK3, AT1G29780, LSU2, AT3G20395, AT1G01450,
AT5G28927, AT1G09740, AT2G39805, AT1G51340, PBF1, AT1G70450, AT1G24212, AREB3, AT2G03350, AT4G24700, LOH2, APC3, AT3G07340, AT1G32530, UBC10, AT4G06750, FRU, AT3G58890, AT1G63920, AT2G22530, AT5G55620, CDKC;1, AT3G16880, AT1G34046, AT1G06840,
RIF10, AT1G65210, AT5G13770, BRD4, AT3G31450, AT3G17845, QSOX2, AT2G20060, AT3G05858, SOT7, AT5G28897, AT5G09445, AT5G14480, AT4G08695, AT1G13570, AT5G45120, ETT, SERK2, AT1G31530, AT2G01990, AT2G01023, SMT2, AT1G42530, AT2G01900, AT5G44306,
AT4G08039, GDCH, AT5G28000, AT1G50820, KNU, AT3G15120, AT4G35910, KTF1, NAKR3, AT5G35970, AT3G45248, AT5G35460, AT5G06260, AT3G53560, AT1G28580, CYC1BAT, AT5G08230, MYB63, AT4G19370, PSAE-2, AT4G31240, AT1G11030, FRS3, AT3G62820, AT1G64180,
SAP7, PNG1, PRK5, PHL1, ARV2, SPHK2, AT4G19060, AT5G50150, MAKR3, DMS11, AT5G45690, AT5G54210, AT2G02640, NAC075, AT2G06420, AT2G05715, AT2G24240, AT1G71680, BSK5, AT5G20200, ARAC9, NADP-ME3, 5PTASE11, HINT 2, AT5G41380,
POLGAMMA2, AT5G11560, AT3G06035, AT4G25160, AT1G14518, AT2G27710, AT5G52495, PRK1, AT3G43635, CYP79A3P, AT3G03341, AT5G12000, LRR XI-23, AT1G31310, AT4G24550, LCR50, AT2G01820, AT1G80640, ACS5, KCO3, AT5G33624, AT1G05290, AT4G26400, AT5G55780, AT1G26860,
AT1G53980, AGL61, AT3G30708, RALFL5, AT1G56670, IQD25, AT2G04210, COBL11, GHS1, ADS2, PLT2, SYTB, SDR2, AT1G19040, AT1G64561, AT2G37440, AT4G02410, H2AXA, PTB3, AT4G19400, AT5G16040, FAF2, AT4G33440, AT5G24390, STP4,
AT5G35375, AT2G11983, ILA, AT2G23070, AT3G28650, AT1G42430, AT4G09880, AT2G06020, AT2G41810, AT3G42542, LCR69, AT3G13630, AT2G02620, AT3G03826, AT1G77750, AT4G37235, AT5G16700, PNP-A, GSTU10, DOF2.4, STL2P, DREB2A, AT5G65320, AOP2, AT1G60900,
HIPP20, AT1G53640, AT1G27750, AT1G24000, AT2G12450, AT3G28530, AT2G43141, AT1G47730, AT3G25630, AT1G36070, scpl14, CLE8, AT1G20550, AT2G35180, SAT32, VHA-A1, PPDK, TEJ, LINC2, LHCB2.2, UCP2, AT3G56810, BBX16, ELF6, ATPMEPCRD,
PBC2, AT5G36297, IQD28, G2484-1, FMO, PDF1B, AGL18, ATRX, AT1G29270, AT5G37130, STY17, AT4G04315, AT3G47021, CYP90D1, scpl10, ARF11, AT1G34640, AT2G15840, AT5G19570, MAP65-9, DCL4, AT5G23575, AT1G58643, AT1G22600, SK32,
AT1G62250, PRA1.G2, RTFL3, AT4G16410, PP2C52, AT1G22720, AT4G08765, AT1G25375, AT3G14970, AT2G05560, AT4G15690, AT1G50130, AT1G10040, AT4G26290, SERK1, GSL11, AT2G20420, HB5, AT3G12880, AT2G42190, AT4G35720, BUB3.1, AT5G35076, CIB22, AT5G44065,
AT5G10310, AT5G48360, AT1G29000, AT5G02540, AT5G35336, AT5G54067, AT4G19420, AT4G17140, AT1G47670, AT4G27640, RGF2, AT2G15580, ANT, SLAH1, AT2G20210, RLP14, AT5G01200, AT3G05900, AT2G40815, AT4G22990, RGP5, CYP81D5, AT5G38895, AT3G03440, AT5G33200,
LIL3:1, AT1G44542, ARF20, CYCD3;1, DHNAT1, HAG2, AT2G25310, AT1G21810, AT1G36570, NTT1, AT3G01175, AT1G75880, AT5G11010, GLL22, AT5G65305, FBS4, GSA2, AT4G06598, AT2G39910, AT3G54410, AT5G44260, LRB1, AT1G44790, AT2G11800, RNL,
AT1G74088, AT2G15850, U2B'', AT5G17070, AT1G77640, AT5G42570, CCR1, AT3G29797, XXT3, AT2G14700, AT1G61730, AT1G27900, AT5G50350, AT5G63060, SE, AT1G66235, AT5G17100, AT1G04445, AT2G13590, AT5G27340, MYB31, UBP18, AT2G10605, MEE66, MYB9,
LSH5, AT2G42700, CYP71A27, AT5G62623, AT2G04340, SLK3, WRKY8, AT2G31810, UBC5, AT5G24190, HB6, AT3G23760, TRM13, OBP2, AT3G60810, OMT1, AT5G01740, TIM, AT2G01818, AT3G43310, AT4G25070, AT1G04030, PUB15, AAE18, AT1G70944,
TPR16, AT3G51870, AT3G27250, CYP89A2, AT5G54148, AT5G28470, TCP3, AT3G03290, AT4G39985, AT5G19830, AT4G02030, ARI14, AT2G20970, MYB28, AT1G70470, AT1G02190, AT1G12070, AT1G21420, AT3G27320, AT2G25800, SYP73, AT3G28200, AT2G41705, VSR6, ATK5,
AT4G12190, AT3G33151, AT4G07666, AT3G51000, AT3G59750, AT3G53930, AT2G40230, ZIP6, AT4G00920, AT2G06390, AT2G35260, NP1, VPS26A, PUB14, AT5G38096, AT4G32140, AT2G40570, SWEET8, AT2G18530, AT1G13200, AT2G43160, AT3G59340, AT1G04990, AT3G61700, AGL15,
UGT76E1, AT2G39300, AT1G23940, GGPS6, AT2G17930, AT3G20015, CRK39, AT4G29920, AT4G11630, AT3G57200, AT1G13670, HB53, PI4K GAMMA 7, AT2G03770, FKBP13, EB1a, CLE9, APC4, AT2G25590, CPK27, PTB1, GGPS1, AT1G12180, AT5G47790, ERD5,
AT2G28970, AT3G48235, Tic20-V, AT1G25500, ARR15, AT3G58600, AT4G01897, pPLAIIIbeta, AT3G43750, CPR1, ACBP1, AT3G45160, AT5G47060, ATG18G, AT3G02060, PMEAMT, AT5G58540, AT5G53030, AT5G53140, AT3G52500, RAN1, AT1G33260, GLU2, AT5G50330, AT5G66440,
DWF1, WRKY70, AT4G03827, CYP705A25, AT1G55390, NUDT3, CRK24, AT3G17100, MRN1, ILL3, MGP2, RGF8, LPP3, AT1G70040, AT1G23330, AT3G49115, AT5G50915, AT2G40660, NAK, AT5G15640, AT4G37080, AT1G06590, CYP702A8, ZIP5, AT4G07550,
MIR447b, AT3G32902, COP9, PGDH, PHT1;5, AT4G06508, AT3G61410, AT5G45290, AT1G68350, SMAP1, AT5G50090, CKL6, ERF104, AT3G58050, AT2G25530, AT5G28935, AT3G58720, PP2-A2, AT3G29255, OASC, AT3G09990, sks9, AT4G39690, AT2G26270, AT3G29060,
AT1G15175, AT2G01060, AT3G43402, AT2G44820, AT5G34854, KUP3, DI21, RALFL19, AT4G19050, AT3G20150, NRAMP3, AT5G26730, AT5G06380, MS1, ZIP10, AT2G02210, AT3G48185, SWEET7, AT4G08092, AT1G02990, TPLATE, AT5G04750, AT1G19600, AT2G43150, AT1G32090,
EDA11, UGT85A1, AT1G15760, AT3G44950, AT4G01130, AT4G22513, AT1G54310, AT3G42900, TPX2, LOG4, AT4G19590, AT1G27710, CLE16, AT3G43470, AT5G40460, AT1G28280, NIT1, GRF6, AT5G54850, AT3G39230, ULT1, AT5G06570, SERAT2;2, AT5G65687, BAS1,
AT2G27080, AT2G26860, GONST4, AT4G19610, AT3G44440, AT2G41390, AT5G38260, AT4G13400, AT1G18871, AT2G39280, AT2G32340, AT4G10000, NUDX25, AT4G00590, FD, ABCF3, AT3G21481, AT3G30742, AT2G21570, EXPB2, AT3G29520, PRXCB, AGL42, AT2G36600, AT3G57470,
MIF2, CRF4, CES, ASL15, AT2G37910, GYRB2, AT5G14410, AT5G19485, HDA6, AT3G57590, AT3G16010, AT5G14940, AT5G51250, ACA9, ZML2, AT5G66220, AT2G28280, ARL2, AT5G23360, TPR1, ASG4, SD2-5, AT4G05160, SGT1B, TRM28,
AT4G33770, AT1G79970, AT3G09540, AT5G37140, AT3G43250, AT1G09170, AT1G75600, SMZ, AT3G03240, CYP76C5, AT5G44730, AT5G62950, AT4G16230, APC10, XYL1, MYC3, KUP6, GATA12, AT1G49230, AT4G38340, AT3G51190, AT1G76620, AT1G54840, AT1G27620, AT1G34250,
AT4G32530, DOT2, RAD50, CHR17, AT5G07322, OCT4, CRK7, LCR16, GLR2.2, AT2G15870, RGP2, AT5G40140, AT3G58795, DRD1, B120, AT5G61560, AT5G64650, AT2G19920, AT1G02391, AT3G22770, UGT85A7, PDF2.5, AT2G10230, NBS1, AT5G60760,
AT5G14610, AT5G11027, emb1579, AT1G77405, AT1G07870, AT4G31360, 2-Cys Prx B, SHN1, AT2G21510, AT5G38212, AT5G35356, AT5G09463, SnRK1.3, AT3G62930, NRT1.1, TOC1, PMP, AT3G43960, AT2G11870, AT1G23050, AT1G18700, AT5G10278, AT3G06520, AT4G34840, URH1,
UMAMIT45, AT2G37478, AT1G52190, AT2G17115, CHX12, AT1G72070, EMB2753, AT4G16030, AT4G06477, CAP1, AT5G34852, AT3G31365, PUB38, TED4, NAC046, ATCAD4, COPT3, AT5G19510, AT4G10507, TOC132, AT2G27320, AT2G42005, AT3G15250, AT2G24625, AT1G67455,
AT5G39980, AT5G42430, AGL91, MLO14, NUDT8, AT3G42690, AT2G04470, AT5G49960, ARI6, AT3G30455, AT1G29465, AT3G04020, LBD39, AT5G04350, AT1G09320, AT5G19880, AT3G47490, SCN1, PDIL2-3, NIT3, AT1G26921, CLH2, AT1G78060, AT1G50732, AT3G33005,
AT1G50880, GFAT, AT4G08160, AGL66, AT5G44080, AT3G06840, AT5G43410, AT1G55475, AT1G58390, AT3G09310, ASD2, ABCG12, AT5G43460, AT2G04700, AT5G17700, AT1G57710, GolS1, CHX15, AT3G50020, AGL20, TIM17-2, AT2G43120, TMK1, AT5G19900, AT3G13594,
AT1G03820, SKS6, AT1G03890, SYN4, AT1G76800, AT2G18570, AT5G60630, AT1G31050, AT2G22807, AT1G63170, AT3G27220, AT1G47400, AT1G45030, AT1G71070, AT3G22620, AT3G54080, AT4G11790, AT1G26790, AT5G64735, AT5G64790, STZ, HIT3, GSTU9, AT1G63730, ALDH3H1,
VLN3, AT3G21010, MYB85, AT3G48370, AT5G47490, CLF, VAP27-2, AT4G40042, AT4G12090, FNR2, AT5G24735, HB32, AT1G73430, CDKD1;1, BSL1, AT1G12990, AT2G19150, AT4G31010, ITN1, AT1G75210, AT3G53190, AT1G01490, AT3G01350, AT3G30719, AT4G29580,
AT3G03000, CYP71B21, AT4G14250, GH9B8, NUP1, EBS1, EME1B, SUC5, AT2G34170, HA3, RBP45B, AT3G30240, AT5G55210, AT1G18900, OWL1, GAE5, AT2G11040, GT13, KCO2, WRKY28, AT5G58160, AT4G15430, AT3G18773, AT1G79740, AT1G09500,
AT2G31560, UBC29, AT2G17460, AT5G28140, AT5G29613, EMB2758, AT5G44660, AT5G08391, AT5G15560, AT3G15870, SHB1, GAS41, TOM22-I, AT5G48175, AT5G25550, AT2G05040, ERD2B, CW9, AT1G36110, CYP724A1, FIB4, AT1G19000, AT3G25233, RKP, AT1G10690,
CLT3, RPK1, AT2G05590, SPS1F, AT1G50000, AT5G44470, ftsh7, AT5G22560, AT2G36630, SAC51, HMG2, FH6, AT3G46240, cpHsc70-1, TINY2, GLU1, AT4G07841, AT3G09040, AT2G38240, GATL3, CPK30, SPL2, AT5G36001, AT3G44035, SQP1,
AT1G33760, AGL104, TRM7, AT1G35200, AT1G65481, AT5G25625, AT1G27670, AT5G20810, CAT4, TBP2, SADHU1-2, AT4G13120, PPC2, AT4G27900, AT3G18720, AT3G17380, AT1G47360, MIR395e, SK8, AT3G14517, EXPA8, HHP3, NAC012, AT1G51610, ZW18,
RLP52, AT3G28980, AT1G72600, AT1G10090, RCI2A, TIN1, PUP15, AT5G45850, AT2G45670, DFB, OFP17, AT5G25210, AT5G18720, AOAT2, SQE3, AT1G33470, AT2G03700, CUL3, AT4G21110, AT4G17350, AT1G51130, AT5G20580, OVA2, PRA1.B6, MEE5,
SNL3, FMO1, ckl8, GSTU12, CDS5, BLH3, AT2G12650, AT2G15100, AT3G26110, AT3G07690, GSTF10, AT2G46200, IAA16, RPS10, MRL1, RXF12, MIR164c, RBL4, AT4G18870, AT5G20090, CIPK3, AT5G20181, CIPK15, MBD1, AT4G16180,
AT3G29792, AT4G06548, CSLA10, AGL87, AT1G33110, OFP8, AT1G68935, EMB3120, ABCB9, AT5G41060, AT1G71828, AHBP-1B, Phox3, SOL1, ABIL2, HCHIB, AT1G75740, AT1G53220, AT1G11060, AT1G29240, AT3G22100, AT1G13550, AT4G17760, BT2, ACT11,
AT1G67850, AT5G23155, AT5G57410, AT5G08340, TBL19, AT2G03920, FED A, AT1G61500, PGL4, AT5G05310, AT5G46080, ARF8, AT5G25615, AT5G45180, AT1G63530, bZIP7, AT2G27240, AGO9, AT2G19802, AT1G75580, CYCA1;2, AT3G07290, AT4G15860, BEL1, AT1G74390,
AT1G22440, DAR7, AT1G06580, BPEp, MP, AT1G78860, AT4G32378, AT1G70420, AT1G77940, AT3G30727, VPS22, FLS3, AT5G01090, AT2G05090, HK2, TRM24, AT3G02820, NF-YC12, AT5G58420, AT2G23020, ABO3, AT4G19530, NSP5, NMNAT, AT2G12325,
DIM1B, AT5G48560, AT4G36945, HSFA6B, VLN5, AVA-P4, AT1G27220, AT4G36590, SULTR2;1, ATSUV3, AT5G39380, TPPD, RH36, AT3G19320, RLP4, MIR168a, AT1G23230, AT3G56275, AT2G27228, AT1G72416, AT3G51140, AT1G77620, AT5G11460, LYK3, AT3G14395,
AT5G21940, AT3G08680, TXR1, AT1G70970, AT2G45500, AT4G37705, REV, UGT74D1, AT2G39782, AT2G05025, AT5G10820, AGO2, IAMT1, AT3G11590, XYL4, RHS8, AT3G52490, AT1G50020, ARP1, AT5G63460, GALS3, AT5G26630, AT3G17250, AT5G55340, LUP2,
AT5G26262, AT1G30340, AT2G32640, AT1G79520, SWC2, AT3G10760, EMB1080, AT5G34849, AT5G46630, CXE17, AGP4, AT2G42100, AT5G55650, AT1G18210, AT1G59740, AT1G64142, AT4G32790, NET1B, IAR4, AT3G53611, AT2G04305, AT1G07120, ACA7, PYL6, PUB26,
AT5G14790, LATE, AT3G58000, AT1G49220, AT1G30090, BZIP60, GRXC1, AT5G60250, PAE2, ACS6, AT2G26511, QRT3, AT5G26680, AT5G46595, EMB2785, AT5G58680, emb1441, AT1G61350, AT3G44780, AT5G32900, CYP707A2, RR21, CCR2, AT1G73510, AT1G78865,
AT3G10116, WOX13, AT3G28610, AT5G28865, AT3G30685, JMJD5, AT3G28855, AT3G15530, FIP37, AT1G13380, DGS1, AT3G49220, AT1G24130, AT1G65830, PIN3, FAF4, BCE2, AT3G23960, PSBP-1, EDA18, AT4G12740, AT1G45207, AT5G20370, TCP12, AT4G06571,
PFT1, EDA12, SP1L3, AT1G36020, ATPXG2, PUX4, ATS2, AT2G15360, MYB60, RABA2c, AT1G26550, FKD1, ACO2, AT1G68945, ICK3, AT1G24160, AT1G52696, AT5G38300, AT5G08350, AT5G63990, AT5G09210, AT2G42550, AtkdsA1, NAC074, SIP1;2,
AK-HSDH I, AT5G07580, AT4G26040, CYP78A9, AT5G25280, DELTA-TIP, ILR2, AT5G14140, AT1G47278, AT5G42640, AT1G73230, NAT8, AT1G36927, AT4G25692, AT1G52565, AT3G14205, AT3G44830, VPS54, AT4G04260, AT5G32975, UMAMIT42, AT3G05990, AT5G41900, AT3G11560, AGC2-1,
AT4G12820, AT1G54620, AT1G10350, AT5G52020, OZS1, RBOH F, AT3G43490, AT5G17650, ABCA9, CSLA11, AT1G43675, EMB2369, EMB2756, AT1G58130, AT1G23340, AT1G05650, WRKY62, AT1G67590, AT1G25320, AT5G45230, AT2G33160, AT5G55830, AT2G31440, NAC6, PDLP3,
AT1G79070, AT1G65690, AT3G13770, HWI1, AT3G17850, AT3G47370, AT2G39860, ATL2, AT2G15760, AT2G46455, AT3G01325, HAM3, AT2G03810, AT1G11710, AT1G12672, SUVR1, AT5G54090, AT5G61412, AT2G13060, CAD1, AT1G63720, CPD, AT5G43745, AT4G22900, AT1G11950,
NAC073, AT2G22690, AT1G11185, AT4G21060, APS1, AT3G11250, AT3G47890, ACP5, AT2G33796, AT1G10260, PRMT4A, CKA1, IAA14, AT5G45973, AT3G57000, AT4G21660, PLDDELTA, AGO3, AT1G61105, GSO1, AT4G33180, La2, MIR393b, AK-HSDH II, AT1G67050,
PGSIP3, AT3G53070, AT1G64700, CYP706A4, AT3G17830, LCR, PDCB1, ATXR6, NANA, AT5G33360, AT2G11330, GATA19, QQT2, AT2G36700, PDCB4, AT1G45140, AT1G10810, AT5G10680, AT5G64855, AT4G17250, AT5G20400, AT3G18470, PIP, AT5G23908, AT5G51270,
PAS2, MAKR1, AT1G15230, AT1G19330, AT5G51510, AT4G08790, AT3G29755, ABCI16, AT3G56880, ICE1, AT2G03500, TRE1, AT1G73066, PROPEP2, AT1G70630, UBQ8, AT1G73610, AT1G43030, AT2G26790, AT4G26675, AT5G43180, AT1G27290, HSP1, AT3G47965, EMB2024,
LSH1, AT2G23790, AT1G79480, AT5G20940, STRS1, FLA16, LOJ, SULTR1;2, AT2G18410, AT5G09820, WAVH1, AT3G07720, AT5G50860, AT1G46192, TAF5, PP2-A13, AT1G80130, AT4G17440, UBP1, AT1G74730, AT4G08280, AT2G23755, AT3G15610, AT5G53380, PSS1,
AT5G15690, BT5, AT3G52870, AT1G76940, AT5G26300, AT1G06137, HHP1, RHA1A, AT2G01780, AT2G33435, CW7, AT1G60890, AT5G41740, AT2G46580, AT4G08990, MIR169l, AT2G06908, AT3G45400, DA1, AT1G60310, AT4G03695, AT4G28410, AT1G02470, AT3G28260, FAB1A,
AT5G23430, AT4G34065, AT2G26800, AT5G40310, AT2G42320, AT4G28811, AT1G52750, AT3G59670, AT5G26286, ABCG26, AT5G55720, AT2G25760, AT4G29050, AT4G15242, GA1, PFA-DSP2, AT1G28390, ACHT3, AT1G68330, PDE149, CAM8, AT5G61680, GAUT2, AT1G77655, AT1G77992,
SPDS3, VAL3, SUS6, LAC17, AT1G09890, RAC6, AT5G26731, JKD, AT1G62420, AT3G32031, DHDPS2, AT5G12450, AT1G23000, ARD1, AT2G40925, RAB7A, AT3G47400, AT1G19320, AT1G53210, AT4G30940, AT3G21020, CLC-C, MKK7, AT4G08872, SNOR77,
ERD15, ATMYC1, AT2G38920, AT2G40050, AT4G11940, AT3G43357, LAP3, AT1G37035, AT5G41612, WAKL1, AT3G26550, AT1G60770, AT1G07650, AT1G43502, AT4G06583, ABCC14, AT1G37057, AT5G28052, AT4G36635, AT1G62310, AT5G27370, AT3G02120, ATECP31, AT4G34420, AT1G28190,
AT2G26520, AT3G27400, WRKY29, AT4G07460, AT2G24830, AT5G53750, MYB11, GRP17, AT4G32030, ADT2, AT2G05050, AT4G28400, AZI1, LCR37, LOG5, AT5G03230, AT1G34040, AT3G59310, CalS7, AT2G43240, AT4G02010, AT1G75710, AT2G27480, SAC3B, AT2G12760,
AT4G07967, MEE29, KUP9, AT3G20460, ZPR1, scpl3, LCR48, AT5G04910, TLP7, AT1G22810, AT2G21550, AT5G20030, AT1G36010, WRKY18, AT5G67265, AT3G09505, AT5G32605, AT3G61900, AT3G13500, AT2G39170, LOG6, MMZ2, AT3G16060, AT1G41810, AT2G17970,
AT5G59350, AT5G38680, AT1G62370, AT3G26080, AT3G18430, BRG3, UGE1, GRI, TPD1, Nek7, AT3G59800, AT3G13030, AT1G17390, AT4G09146, TFL2, FACT, AT3G02300, MYB96, DVL21, AT4G25710, AT4G27020, POP2, AT4G23530, UVR3, AT5G37840,
AT5G62620, AT5G42504, AT2G25300, AT5G37445, AT2G11626, TOPP6, GAI, A/N-InvA, AT4G10060, AT5G65950, AT2G16200, AT3G13227, AT1G76870, IPT7, AT1G15290, AT3G55310, AT3G29010, AT5G06110, AT1G50180, AT4G06599, AT2G44070, TAS1C, AT4G01410, MYB27, TTA1,
AT5G25470, AT3G50301, AT3G32290, AT3G22520, AT1G01250, AGL77, AT2G07716, AT5G52010, EMB2771, scpl44, AT2G16340, AT3G26020, NAP, ECA2, MLP168, HMT-1, AT1G20640, XCP1, ZFP11, AT4G31860, SZF1, AT3G55890, AT1G10095, AT5G24155, LIG6,
AT3G15670, AT1G60010, AT5G17440, ARA12, NHX5, AT2G34080, AT1G70990, AT3G49560, AT4G27980, GAE4, AT5G46270, AT4G39420, AT2G30780, SAPX, AT5G48465, HEB1, AT1G24256, G3Pp5, RHA3A, AT3G25130, AT5G06360, ERD2, AT3G54880, AT5G01175, AT5G65445,
RL3, AT1G14210, AT4G24015, CNGC12, PAO1, VAMP713, AT1G43775, GS2, AT2G38480, CYP97A3, MAD1, NIG1, CYP86A4, AT1G05291, AT1G35220, 5PTASE13, BLH11, AT1G49800, AT3G06410, AT2G08986, AT2G03420, PIN4, CCP1, EXPA1, OFP12,
MIR163, bZIP5, AT1G16520, G4, AT2G18580, AT1G33200, BCA3, AT5G61190, AT5G28894, AGP10, MYB104, emb1427, AT1G27595, AT5G45320, AT3G50695, AT4G19130, UBC31, UGD3, AT5G65980, RCAR1, AT1G61165, SWEET3, AT3G59150, DEL1, AT1G45230,
AGL24, AT2G20350, AT3G48208, TZP, AT1G67250, AT1G52130, AT4G22860, AT3G16190, ALPHA-VPE, ATH13, CYP96A1, AT5G41685, GLUR2, AT2G28940, RPL34, PTM, AT4G27885, AT1G52155, AT2G38350, PEL1, AT3G55470, HOS15, AT1G52695, POLGAMMA1, AT4G17990,
AT2G36724, AT5G30060, AT1G65342, AT3G22810, BCAT-2, AT1G15200, HB4, RGF5, AT3G61160, CYCA3;4, AT1G35614, AT4G32290, AT5G13590, BRL3, KCS10, AT4G09660, AT2G15500, AT4G08570, GLR2.6, AT3G59650, LCR29, AT1G09820, AT2G36180, GTA2, CYCB3;1,
AT1G43270, HDA9, AT3G27360, AT1G65780, RUS4, AT5G06370, AT1G30250, AT3G13480, AT4G27560, AT2G40110, AT4G15150, AT4G23440, AT2G41890, PUM10, AXS2, AT3G60310, AT2G04820, AT4G20095, AT2G18750, SDE3, AT5G37970, AT1G28500, AT1G32190, MGP, AT3G58470,
AT4G35270, AT4G24970, AMSH3, AT5G58150, HCF101, AT2G03250, PIRL3, ARAD1, AT1G69210, ABCC5, CYCD4;2, AT1G48830, AT5G48290, MYB16, MIR834, AT2G38550, AT1G05205, CYP718, AT2G13706, NAC071, AT1G43760, AT5G40410, AT4G07770, PDLP1, SUVR4,
AT4G25170, AT1G27170, AT4G13800, HEMG2, AT2G10040, AT5G28826, PHT1;9, GR1, AT5G62865, AT2G16870, AT1G72340, NSP1, AT5G51730, APO4, AT4G02800, DAD2, AT1G47900, UGT84A3, AT2G13110, AT1G58040, CIPK25, MYB58, AT5G53800, ARK2, AT5G64430,
AT3G22530, AT4G02170, AT3G14580, EMB1467, AT1G17930, AT1G46336, AT4G35820, LCR7, AT4G30260, AAE11, ATK2, HA8, AT3G44410, AT3G30211, emb1129, AT4G20030, PRMT6, KMS1, AT5G26770, AT3G21410, AT5G37310, AT2G05550, AT3G19230, DMT2, AT2G28625,
AT5G22400, AT2G36720, PHR1, AT2G22650, AT1G56230, AT1G26680, GATA1, EXPA9, AIG2L, HAE, AT5G27550, AT5G28170, RALFL32, AT1G73350, ACT8, CIPK12, AT4G20230, PLL4, TT8, KOM, HB-2, AT3G24080, AT2G23680, AT2G11135, EGL3,
HS1, AT2G15800, SIP3, AT3G22800, AT4G26540, AT2G05935, AT1G54860, AT3G06160, AT2G45340, AT1G53410, GIS, GATA11, MTHFR2, AT5G01290, FBH1, AT1G32600, Tic20-I, AT5G57710, SVL3, AT3G21530, AT1G45000, HAC1, AtIPCS1, AT1G47780, AT2G15730,
AGP25, AT3G17190, EFE, SGP1, TADA, AT1G52315, AT4G02090, AT4G32670, PIL5, AT5G58000, AT4G03732, AT4G16745, PP2-B13, PLC5, AT3G12260, LAC8, AT2G06280, AT5G57610, AT2G12340, AT2G21100, AAE13, AT1G48530, NHX1, AT3G12950, AT3G26880,
AT5G48412, VIP4, HST, AT3G04850, AT2G23450, AT2G01913, AT4G14661, PGL1, AT3G28611, AT5G54410, AT1G49260, AT5G41100, sks4, AT1G18410, AT3G43652, DXPS1, SUB, RPA2, AT2G17442, AT3G48550, BEL10, AT1G11070, AT1G67820, ACA2, AT1G01453,
AT3G14100, ACL, AT5G15660, NFU4, AT3G44717, EMB1144, ERG28, DMP7, NAC096, AT5G25475, ROXY2, AT5G37795, LCR44, MIR844, HAT2, AGL57, PSK1, JRG21, AT3G62040, AT1G67270, NET1D, AT4G30460, AT3G12430, AT5G53410, MYB105
